GO term: folate:monoatomic anion antiporter activity
Species: Xenopus tropicalis
Database: Gene Ontology annotations
Description: Enables the transfer of a solute or solutes from one side of a membrane to the other according to the reaction: Folate derivative (out) + anion (in) = folate derivative (in) + anion (out). The Reduced Folate Carrier (RCF(SLC19A1) acts by an antiport mechanism. RCF carries several folate derivatives: MTX, PMX, ratitrexed, pralatrexate, 5-methyl THF, and 5-formyl THF.
Identifier: GO:0008518
Parent terms: is a monoatomic anion transmembrane transporter activity; is a folic acid transmembrane transporter activity; is a antiporter activity
Aspect: molecular function
Evidence codes: IBA biological aspect of ancestor

Genes annotated directly (1):
- slc19a1 (solute carrier family 19 (folate transporter), member 1): enables, IBA
